Organism: Homo sapiens
Source: Human Phenotype Ontology gene annotations

Genes with this phenotype in their diseases (2):
- UROS (uroporphyrinogen III synthase): Congenital erythropoietic porphyria (ORPHA:79277, very frequent)
- GATA1 (GATA binding protein 1): Congenital erythropoietic porphyria (ORPHA:79277, very frequent)

Phenotype: Increased stool urobilinogen concentration
An increased amount of urobilinogen present in the stool.
Identifier: HP:0500115
Parent terms: is a Abnormal stool urobilinogen concentration
